# 15870177-FigureS4

Organism: Homo sapiens
Source: Enrichr library GeneSigDB
Set type: gene signatures transcribed from tables of published papers
Resource: https://pubmed.ncbi.nlm.nih.gov/22110038/

Genes (28):
- ADGRE1 (adhesion G protein-coupled receptor E1)
- CCL2 (C-C motif chemokine ligand 2)
- CCL22 (C-C motif chemokine ligand 22)
- CCL3 (C-C motif chemokine ligand 3)
- CCL4 (C-C motif chemokine ligand 4)
- CCND2 (cyclin D2)
- CCR7 (C-C motif chemokine receptor 7)
- CD44 (CD44 molecule (IN blood group))
- CD69 (CD69 molecule)
- CFLAR (CASP8 and FADD like apoptosis regulator)
- DUSP1 (dual specificity phosphatase 1)
- EGR1 (early growth response 1)
- HLA-F (major histocompatibility complex, class I, F)
- ICAM1 (intercellular adhesion molecule 1)
- IER2 (immediate early response 2)
- IER3 (immediate early response 3)
- IL15RA (interleukin 15 receptor subunit alpha)
- IL2RA (interleukin 2 receptor subunit alpha)
- IRF1 (interferon regulatory factor 1)
- JUNB (JunB proto-oncogene, AP-1 transcription factor subunit)
- LITAF (lipopolysaccharide induced TNF factor)
- MYB (MYB proto-oncogene, transcription factor)
- NCF2 (neutrophil cytosolic factor 2)
- NFKBIA (NFKB inhibitor alpha)
- SDC4 (syndecan 4)
- SOD2 (superoxide dismutase 2)
- STAT5A (signal transducer and activator of transcription 5A)
- VIM (vimentin)

Study: PMID:15870177
